Organism: Rattus norvegicus
Source: SMPDB, Enrichment Map gene sets
Note: members projected from human orthologs

Genes (19):
Col1a1, F10, F12, F13a1, F13b, F2, F3, F7, F8, F9, Fga, Fgb, Fgg, Ggcx, Klkb1, Plat, Plg, Serpinc1, Vkorc1

Pathway: Enoxaparin Action Pathway
Identifier: SMP0000272
